# RNA lariat debranching enzyme activity

Organism: Canis lupus familiaris
Source: Gene Ontology annotations
Aspect: molecular function
Evidence codes: IBA biological aspect of ancestor; IEA electronic annotation

Catalysis of the hydrolysis of branched RNA structures that contain vicinal 2'-5'- and 3'-5'-phosphodiester bonds at a branch point nucleotide.

Genes annotated directly (1):
- DBR1 (debranching RNA lariats 1): enables, IBA; IEA

Identifier: GO:0008419
Parent terms: is a RNA endonuclease activity producing 5'-phosphomonoesters, hydrolytic mechanism
